Organism: Mus musculus
Source: MSigDB 2026.2.Mm, BioCarta pathways

Members (8):
- C3 (complement component 3)
- C6 (complement component 6)
- C7 (complement component 7)
- C9 (complement component 9)
- Cfd (complement factor D)
- Cfp (complement factor properdin)
- Hc (hemolytic complement)
- Vps33a (VPS33A CORVET/HOPS core subunit)

Gene list: BIOCARTA_ALTERNATIVE_PATHWAY
Alternative Complement Pathway
